Organism: Homo sapiens
Source: Rat Genome Database disease ontology annotations
Evidence codes: IAGP association of genotype and phenotype

Genes annotated directly (1):
- STAG3 (STAG3 cohesin complex component): IAGP from ClinVar; IAGP from OMIM; IAGP from ClinVar PMID:25741868

Disease: spermatogenic failure 61
A spermatogenic failure that is characterized by male infertility due to nonobstructive azoospermia with complete meiotic arrest at the primary spermatocyte stage that has material basis in homozygous or compound heterozygous mutation in the STAG3 gene on chromosome 7q22.1.
Identifier: DOID:0112350
Synonyms: SPGF61
Parent terms: is a autosomal recessive disease; is a spermatogenic failure; is a azoospermia
